Organism: Homo sapiens
Source: Harmonizome dataset DISEASES Experimental Gene-Disease Association Evidence Scores
Set type: disease
Association: gene-disease associations by integrating evidence from experimental studies
Measurement: genetic association by data aggregation from genome-wide association and other genetic association studies

Genes (16):
PRNP, MTMR7, NPAS2, STMN2, PRND, TSPAN8, ZBTB38, PKNOX2, SEMA3A, SORCS1, RCHY1, TBATA, MFHAS1, ATRIP, CPEB4, POP1

Set: prion disease
A group of genetic, infectious, or sporadic degenerative human and animal nervous system disorders associated with abnormal PRIONS. These diseases are characterized by conversion of the normal prion protein to an abnormal configuration via a post-translational process. In humans, these conditions generally feature DEMENTIA; ATAXIA; and a fatal outcome. Pathologic features include a spongiform encephalopathy without evidence of inflammation. The older literature occasionally refers to these as unconventional SLOW VIRUS DISEASES. (From Proc Natl Acad Sci USA 1998 Nov 10;95(23):13363-83) (Experimental Factor Ontology, EFO_0004720)
